Organism: Danio rerio
Source: Gene Ontology annotations
Aspect: cellular component
Evidence codes: IBA biological aspect of ancestor; IEA electronic annotation

Genes annotated directly (2):
- rad21a: part of, IEA; IBA
- rad21b: part of, IEA; IBA

Genes annotated directly: part of, IEA (5):
rec8b, smc1a, smc1b, stag1b, stag3

Genes annotated directly: part of, IBA; IEA (4):
- stag2a
- si:ch211-269e2.1 (si:ch211-269e2.1)
- stag2b
- stag1a

Further genes annotated to more specific terms (1):
- sgo2 (shugoshin 2)

GO term: cohesin complex
A protein complex that is required for sister chromatid cohesion in eukaryotes. The cohesin complex forms a molecular ring complex, and is composed of structural maintenance of chromosomes (SMC) and kleisin proteins. For example, in yeast, the complex is composed of the SMC proteins Smc1p and Smc3p, and the kleisin protein Scc1p. In vertebrates, the complex is composed of the SMC1 (SMC1A or SMC1B) and SMC3 heterodimer attached via their hinge domains to a kleisin (RAD21, REC8 or RAD21L) which links them, and one STAG protein (STAG1, STAG2 or STAG3).
Identifier: GO:0008278
Synonyms: SMC/kleisin ring complex
Parent terms: is a protein-containing complex; part of chromosome
Child terms with annotated genes: mitotic cohesin complex (1); meiotic cohesin complex (1)
